Organism: Homo sapiens
Source: ChEA3, GTEx co-expression library
Content: the 300 genes whose expression follows the factor's most closely across GTEx samples

Co-expressed genes (300):
DTX2, GID8, NELFA, SIRT7, PHLDB3, FBXO46, TYSND1, REEP4, RETREG3, PYM1, TMEM40, ZBTB5, KDM2A, PLAGL2, CCDC120, EPS8L1, ZDHHC5, RNF222, MROH6, CRYBG2, PTK6, MAPK13, NCCRP1, TMEM79, GTF3C2,
CCDC137, MPZL3, TTLL12, DCAF15, EPHA1, ZSCAN25, C6orf132, RCOR1, ZNF398, PHACTR4, DUS3L, RREB1, TMEM184A, MARK2, SACK1H, GNA15, LAD1, OVOL1, SGPL1, CRYBG1, TTC22, MAB21L4, SH3GL1, EVPL, GPBP1L1,
UBN1, CNFN, GRHL1, SULT2B1, ZDHHC13, SPINT1, DHRS1, RAB25, ATG9B, PKP3, CHMP1A, RABGGTA, SH2D3A, C15orf62, RPS6KB2, CYSRT1, RCC2, EYA3, SACK1F, CLIC3, PGAP2, UBAC2, ZNF431, SEC24C, SMPD2,
LINC02560, ESPL1, EIF6, DGKA, S100A14, SDC1, PLEKHN1, IQANK1, USP6NL, ARF6, GRHL3, CYP2R1, BRPF1, LYPD3, ESRP2, VSIG10L, IL1RN, MTHFSD, RNF223, ZNF185, PPL, PLEKHM1, CARD14, LINC02178, KRI1,
EFNA4, CRCT1, KRT78, PHRF1, KLK11, SUDS3, HDAC3, TMEM154, PAQR7, C19orf33, DAPP1, NAPRT, KDF1, RARG, CAPN1, TMEM126B, RNF126, EID1, PGBD2, GPR87, RMND5B, SLURP1, NECTIN4, MTA2, RALGPS2,
RHOV, NRBP1, PUSL1, SCEL, TEN1, TPRG1, ACTR5, TMEM254, HES2, TMEM134, SPPL3, SYTL1, ZBTB7B, N4BP1, ZNF707, TPRXL, CCDC97, TACSTD2, TOP6BL, SCRIB, MOSPD3, SH3BP1, USH1G, KCTD5, CERS3,
EVPLL, BNIPL, PROM2, GJB5, CBLC, CDCA4, RAB38, CDCP1, ENDOU, STAP2, IL18, RIPK4, DUSP11, ZNF282, ARK2N, NUAK2, RBBP8NL, SMAGP, CCDC12, EDC3, NLRX1, NMU, GLTP, NFRKB, S100A16,
GPR157, JUP, LY6D, GRB7, EPS8L2, EPHX3, RHEB, RHOD, ESRP1, MVK, PRDM1, TRIM29, ZMYND19, PCNX3, IVL, SCAMP2, BRD1, RNF225, CNOT1, FBXW9, RDH13, TBX6, ABT1, LYPLA1, EZH2,
PRRG4, UPF1, SP1, GLE1, ARHGAP27, PGLYRP3, CIMAP2, RNPEP, ARHGEF5, ALDH3B2, PADI1, RECQL5, KLF5, SLC61A1, CRB3, CASP2, STK24, EDAR, VPS4B, PPP4C, STK35, MBTD1, RAET1E, OR7E91P, IPPK,
RFWD3, TAB3, SF3A2, RCE1, LPAR5, EIF1AD, CDK7, IRF6, TECR, PRSS27, INO80C, SOX15, SNIP1, TBC1D10A, TMPRSS11GP, TMEM184B, NIPAL1, TRERF1, FAM135A, ZDHHC3, LTB4R, IL20RB, SFN, C1orf116, NAGK,
N4BP3, TMEM102, R3HCC1L, TBL3, FAM110A, CTDP1, TRIM16, STARD3NL, LINC00958, ATG4D, METTL25B, DENND2C, FZD10, SOWAHC, AP1G1, ZNF57, HOXB1, CORO2A, ARMCX3, DCTN6, BARX2, RAD9A, TTC9, B3GALT4, OGFOD2,
CHMP4C, TCF20, PPP4R1, MAL2, ZBTB7C, TMEM41A, CWH43, LINS1, SETD4, GRHL2, RAPGEFL1, INAVA, CSNK1G1, ZNF574, DIS3L2, LTO1, KLK10, MOCS2, ZDHHC12, EPHA2, KANSL1, CAPNS2, TBC1D22B, GSDMC, DEGS2

Transcription factor: ZNF212 (zinc finger protein 212)
